# RUNX2 (RUNX family transcription factor 2)

Organism: Homo sapiens
Source: ChEA3 tissue library, all tissues
Content: genes co-expressed with the factor in samples of this tissue

Co-expressed genes (300):
STK17B, FLT3, CERKL, ITGA4, GLIPR1, LRRFIP1, RUNX1, ANKRD28, PARVG, CD53, IRAK3, EMB, FXYD5, PIK3CG, SAMHD1, IKZF1, ANXA1, IFI16, PTPN22, FES, C1orf162, MBNL1, TSC22D3, CLEC2B, GOLGA8N,
SP100, ELF1, ARHGAP15, DOCK8, NSMAF, TOB1, CLEC4A, RAC2, GPR65, EVI2B, RELT, PTGER4, ZFP36L2, SRGN, ARPC2, NCKAP1L, SH3KBP1, PLAC8, UBA7, ARHGDIB, HACD4, LAIR1, RASSF5, ETV6, JAK3,
PRDM1, MAP3K8, SAMSN1, NMI, DOCK10, APBB1IP, HECA, HSH2D, CXCR4, FAM117A, SP140L, AC093162.5, B2M, ARHGAP4, HCLS1, NR3C1, DEF6, DOCK2, FKBP5, GOLGA8J, IRF8, DAZAP2, FLI1, PTPRC, ELK3,
ARHGAP9, LSP1, TRAF3IP3, KLF6, PRAM1, WIPF1, SELL, PYCARD, IL17RA, RFLNB, CRYBG1, PTPRE, ZFP36, CASP8, STK4, GMFG, STING1, MYB, LPXN, RP11-488L18.4, CHST11, CSRNP1, PSME1, CYTIP, CRISPLD2,
ESYT2, LPCAT2, CNPY3, PLCB2, DUSP10, INPP5D, HLA-DPB1, CASP4, SFRP4, MACROH2A1, ALOX5AP, ADGRE5, TPT1, C11orf21, FOSL2, HLA-DRA, RASSF1, CYTH4, STAT2, ANKRD44, GAPT, TMEM71, C16orf54, TARBP1, IL18,
FAM91A1, CDC42SE1, FMNL1, TAGAP, SP110, LCP1, COL10A1, SCAF11, PIK3AP1, LRRC8C, CFP, ARHGEF6, ADCY7, P2RX1, ANKRD13D, LST1, CLEC12A, EVI2A, PTPN6, LCP2, JAML, MCL1, SELPLG, C19orf38, NFKBIZ,
DOCK5, LILRA2, AHR, SPNS3, GPR183, IL6R, ADPGK, RSRP1, MYADM, PSTPIP1, SERTAD2, THEMIS2, DENND3, LGALS9, GPSM3, ELF4, PRKCH, CTSW, SYK, CASP1, SASH3, IQGAP2, SERPINB1, ERN1, CD164,
BMAL1, ELMO1, IFNAR2, SYNE3, PHB1P6, WAS, SMIM3, HLA-DPA1, MED13L, IL7R, NLRC3, SLC12A6, NRROS, RCSD1, RNF149, SLC6A6, CMTM6, HSD17B11, AIF1, SUN2, RIN3, RHOG, ICAM3, MOB1A, DOCK11,
SIRPB1, CKLF, LUM, RP11-603K19.1, AKNA, TSPO, PPP1R15A, APAF1, RHOH, NLRC5, NBPF19, GNA13, CCR9, VSIR, TRIM22, NOD2, IL10RB, PTPN7, IFI44, LYN, DCANP1, SCAMP2, LY86, TOR1AIP1, AKAP13,
TSPAN32, DENND1C, RAB44, CYLD, LYST, BTN3A1, IL16, ARHGAP45, SEPTIN6, RILPL2, RASAL3, KLRB1, FUT7, TMEM154, EPYC, PNRC1, MAPK14, MAP3K5, NFKBIA, ADGRE2, TET2, MKNK1, IL12A, CD33, VAV3,
NOTCH2NLA, ARHGAP30, HLA-E, RNASE6, PLD4, SKAP2, TRGV5, CD38, AD000671.6, RP11-383F6.1, CCNDBP1, RASGRP2, FCER1G, SNX20, STARD5, TRAT1, SERPINB8, FCER1A, ATXN7, TBXAS1, ATXN1, CD74, LAT2, CACNA2D4, NPM1P43,
ACTBP2, HOXA9, RP11-705C15.2, MAP3K2, MYO1F, ANTXR2, TTC7A, PARP4, GBP2, ATP8B4, PTGDR, MYL12A, ACAP1, MS4A6A, UNC13D, HHEX, P2RY14, TRPM7, PPP1R3D, LAPTM5, SLFN5, RESF1, TXNIP, SH3BGRL3, AOAH
